Organism: Homo sapiens
Source: Enrichr library Rare Diseases AutoRIF ARCHS4 Predictions
Set type: genes associated with a disease
Resource: https://amp.pharm.mssm.edu/geneshot/

Genes (200):
BLTP2, DNM2, NAGLU, RAPGEF1, TRIP12, CAPNS1, CLCN7, CLPTM1, SLC12A4, ZC3H7B, ITGB5, SLC38A10, PIEZO1, RRBP1, IL13RA1, NUCB1, RPS6KA4, ARHGAP31, ACTN4, ACTN1, ERGIC1, TRIM25, ATRN, ECE1, HDLBP,
FAM120A, PLEKHM2, PPP1R9B, NCOR2, TIMP2, MAN2B1, CTDSP1, TAOK2, ZNF710, RXRA, PGAP6, TGFB1, GRN, NFE2L1, P4HB, PRKCSH, PPP6R1, GNAI2, TLN1, ANO6, AP3D1, ANAPC2, CMTR1, SMG5, MINK1,
TMEM259, MVP, CHMP4B, CDC42BPB, ELF4, FOSL2, PACS1, SZRD1, PPP1R12C, SUPT6H, TMEM63B, SURF4, INF2, UBE2Z, ZDHHC7, NOMO1, FURIN, PRRC2A, INTS1, RAB35, IGF2R, PACSIN2, ARFGAP1, KDM5C, HTT,
GAK, ZSWIM8, ATXN2L, USF2, GNS, RAB5C, PXDC1, TTYH3, SKI, KIAA2013, MAPKAPK2, ACIN1, NOTCH2, ZNF592, NDST1, NPLOC4, SEPTIN9, FLII, ARAP1, SBF1, SLC4A2, SIRPA, SUN2, TMBIM1, ARHGEF11,
H6PD, TPCN1, PLEKHO2, SLC39A7, MGAT1, PTPN23, CHPF2, SCAF1, LRP1, PICALM, WDTC1, GNB2, BCL3, ARHGEF2, OGFR, CIC, APH1A, GAA, CEBPB, TGFBR2, PCNX3, ZDHHC5, PHRF1, ERF, REXO1,
AGPAT3, LAMB2, SLC16A3, ISY1-RAB43, WDR1, MYO9B, LRP10, TBC1D2B, TFE3, WDR81, GRINA, PPP6R2, AKT1, MYO1C, MYH9, SBNO2, PBX2, NIBAN2, APLP2, TRAPPC10, TGOLN2, SEC61A1, GANAB, ANXA6, UPF1,
ABCC1, STAT6, PLXNB2, KDM2A, EML3, SDF4, GPR107, MOGS, CTDSP2, BCL9L, TBC1D9B, TNIP1, KHNYN, TNFRSF1A, ATXN7L3, MGRN1, PPARD, MGAT4B, PXN, CD81, MMP14, FLNA, TEP1, KLF13, TCIRG1,
FBRS, ABCD1, PNPLA6, SH3BP5L, TNS3, TMEM127, DLST, PLXND1, VASP, MAFK, CSNK1G2, CENPB, ANXA11, EHBP1L1, USP19, RUSF1, ANKRD52, BAG6, INPPL1, NOP9, LASP1, ZYX, ZNF865, LAMP1, SEC16A

Gene set: McCune Albright syndrome
